Transcription factor: IKZF4 (IKAROS family zinc finger 4)
Species: Homo sapiens
Database: ChEA3, GTEx co-expression library
Content: the 300 genes whose expression follows the factor's most closely across GTEx samples

Co-expressed genes (300):
TSTD2, ZNF181, PYGO1, UBR1, ZNF614, ICE1, E2F6, HERC2, ABI1, WNT9A, ZNF197, URGCP, DIP2C, MISO1, ACVR2B, PITRM1, ACVR2B-AS1, CACNA2D1, ZSWIM5, ANKRD52, DDX19A, NFIC, NEK9, VAMP8, MIR4458HG,
RWDD4, NR2C1, ZNF566, DEPTOR, PRPF40B, RNF150, ARIH2, VEZF1, TXLNG, RERE, ATN1, GPATCH8, TMEM245, ABRACL, ZNF527, TIGD7, AGO3, NECAP2, COQ6, EPM2A, ZNF302, ARMC8, ZNF112, ANKRD26, CLIC1,
CECR2, ST3GAL3, ZKSCAN2, PM20D2, PTBP3, DCAF8, DRC4, COQ8A, USP24, ZSCAN30, RPRD2, ZYG11B, MAP4K3, OSTF1, UBR3, MRPL33, ZNF585A, CAPS2, PHF2, ARMCX4, ZNF568, RTL6, SDR39U1, CUL5, ARPC3,
ZNF593, SH3BP1, CAPN7, GTF2IRD2, DNAJB5, MBD5, CAPZA1, COQ7, ZFPM2, CAPG, ASH1L, NECAB3, MAP3K20, VN1R1, POLR3A, DIS3L, RRN3, NBEAL2, DET1, ZNF594, CFL2, BCL9, TUBGCP4, MLH3, ASB4,
ZNF175, ZDHHC12, TUT4, MTFR1L, PCDHB18P, PGLS, MSI2, C22orf39, TAPT1, PHKA1, ZNF354C, PIGP, ARPC2, TRIM14, TECTA, ZNF579, HSPB6, HERC1, ZNF510, MTNAP1, SVIL, ASNSD1, UBFD1, ARF5, NEU3,
ZKSCAN8P1, DNAJC27, UBE3A, SH2D3A, PLCD4, DGKA, BBS4, MAPK12, VEZT, RDX, ZNF879, IGDCC4, CLASP1, ZRANB1, ZNF583, ZFP37, TTC33, MLXIP, NANOS1, CLMB, KLHDC1, SH3BGRL3, CSDE1, LARP4, CCDC88C,
PPP3CB, ATXN7L2, CLIP1, PRKRA, FAN1, ZNF420, ARPC5, ZNF674-AS1, CLOCK, USP22, LFNG, ZFYVE9, SMARCA1, GNAI3, SNX13, HSF2, GTF2IRD2B, ZNF132, ZNF502, TMOD1, TAGLN2, MAMSTR, DEF6, PDK2, TAS2R14,
ZNF549, SLC2A4, POLR3E, NCAM1-AS1, TSLIG3C, PHC1, TTC21B, KLHL29, TSPO, HDAC4, RPP14, ANKRD39, LYPLA2, GRN, ATE1, CDC37L1, USP13, RAB27B, BRD3, NIPSNAP2, SIMC1, USP47, TARS3, CSRNP2, CD82,
REEP4, GCFC2, POPDC1-AS1, CCR10, UTP11, POPDC1, FBXO10, ZNF507, ZNF491, RALGAPA1, EML5, RBFOX2, SYNC, ZSCAN21, SYPL2, YDJC, UQCC1, ALKBH5, DUSP26, ARHGAP27, ARPC4, DCAF6, HELQ, VAV3, APRT,
LRRC38, UQCC6, ELP1, ZNF532, AGL, ZDBF2, PFKM, PAIP1, CASP2, ZNF154, ZNF32-AS2, PTOV1-AS1, ALPK3, ZNF582, MNAT1, MPZL3, TMEM201, BPNT2, GM2A, SCAMP2, USP34, CCDC66, BBS5, THEM4, ARL14EP,
KPNA5, CAND2, AMOTL1, DNAAF9, SIRT1, WBP4, LASP1, UBE2D4, DPH1, MIR3936, ZNF285, CIPC, DNAJC24, TBC1D2, BLTP3A, ZNF660, SOBP, ZNF70, KPNA1, VAPB, TTC28-AS1, PHKB, RNPEP, TTLL11, MEF2D,
LONRF2, CDC42, NRG2, LPAR5, PGBD1, ZNF585B, ZNF629, ASB2, SH3BP2, LINC01798, SEMA6C, TMEM154, RAP2B, RNF146, SMYD4, ZNF17, MECP2, ZNF483, TIMM44, FAM110A, FNDC5, SLC25A43, ECPAS, RPAP2, SCMH1
